GO term: DNA/RNA helicase activity
Species: Xenopus laevis
Database: Gene Ontology annotations
Description: Unwinding of a DNA/RNA duplex, i.e. a double helix in which a strand of DNA pairs with a complementary strand of RNA, driven by ATP hydrolysis.
Identifier: GO:0033677
Synonyms: ATP-dependent DNA/RNA helicase activity
Parent terms: is a helicase activity; is a ATP-dependent activity, acting on DNA; is a ATP-dependent activity, acting on RNA; is a catalytic activity, acting on RNA
Child terms with annotated genes: 3'-5' DNA/RNA helicase activity (2)
Aspect: molecular function
Evidence codes: ISS sequence or structural similarity

Genes annotated directly (1):
- ddx1.L (DEAD/H-box helicase 1 L homeolog): enables, ISS

Further genes annotated to more specific terms (2):
dhx9.L dhx9.S
